Organism: Homo sapiens
Source: MSigDB 2026.2.Hs, GO molecular function

Members (28):
- RIOX1 (ribosomal oxygenase 1)
- KDM8 (lysine demethylase 8 (putative))
- KDM4A (lysine demethylase 4A)
- RIOX2 (ribosomal oxygenase 2)
- KDM6B (lysine demethylase 6B)
- KDM4F (lysine demethylase 4F (putative))
- KDM5B (lysine demethylase 5B)
- KDM2A (lysine demethylase 2A)
- KDM7A (lysine demethylase 7A)
- KDM3A (lysine demethylase 3A)
- KDM5D (lysine demethylase 5D)
- HR (HR lysine demethylase and nuclear receptor corepressor)
- KDM4B (lysine demethylase 4B)
- KDM1B (lysine demethylase 1B)
- PHF8 (PHD finger protein 8)
- KDM4E (lysine demethylase 4E)
- UTY (ubiquitously transcribed tetratricopeptide repeat containing, Y-linked)
- JMJD1C (jumonji domain containing 1C)
- KDM5A (lysine demethylase 5A)
- KDM5C (lysine demethylase 5C)
- KDM6A (lysine demethylase 6A)
- KDM4C (lysine demethylase 4C)
- KDM3B (lysine demethylase 3B)
- KDM1A (lysine demethylase 1A)
- KDM2B (lysine demethylase 2B)
- JMJD6 (jumonji domain containing 6, arginine demethylase and lysine hydroxylase)
- PHF2 (PHD finger protein 2)
- KDM4D (lysine demethylase 4D)

Gene list: GOMF_HISTONE_H3_DEMETHYLASE_ACTIVITY
histone H3 demethylase activity
Exact source: GO:0141052
